Organism: Homo sapiens
Source: Harmonizome dataset ENCODE Transcription Factor Targets (part 2 of 4)
Set type: transcription factor
Association: target gene-transcription factor associations by binding of transcription factor near transcription start site of gene
Measurement: transcription factor DNA-binding by ChIP-seq

Genes, continued:
CPT1A, CPT1B, CPT2, CPTP, CPVL, CPXM2, CPZ, CR1, CR1L, CR2, CRABP2, CRACR2A, CRACR2B, CRADD, CRAMP1, CRAT, CRB1, CRB2, CRB3, CRBN, CRCP, CREB1, CREB3, CREB3L1, CREB3L2,
CREB3L3, CREB3L4, CREBBP, CREBL2, CREBRF, CREBZF, CREG1, CRELD1, CRELD2, CREM, CRH, CRHBP, CRIM1, CRIP1, CRIP2, CRIP3, CRIPT, CRISP1, CRISPLD2, CRK, CRKL, CRLF1, CRLF2, CRLF3, CRLS1,
CRMA, CRNDE, CROCC, CROT, CRPPA, CRTAM, CRTAP, CRTC1, CRTC2, CRTC3, CRX, CRY1, CRY2, CRYAA, CRYAB, CRYBA2, CRYBA4, CRYBB2P1, CRYBB3, CRYBG1, CRYBG2, CRYGC, CRYGD, CRYGN, CRYL1,
CRYM, CRYZ, CRYZL1, CS, CSAD, CSAG1, CSDC2, CSDE1, CSE1L, CSF1, CSF2, CSF2RA, CSF2RB, CSF2RBP1, CSF3, CSGALNACT1, CSGALNACT2, CSK, CSKMT, CSMD3, CSN2, CSN3, CSNK1A1, CSNK1D, CSNK1E,
CSNK1G1, CSNK1G2, CSNK1G3, CSNK2A1, CSNK2A2, CSNK2B, CSPG5, CSPP1, CSRNP1, CSRNP2, CSRP1, CSRP2, CST3, CST5, CST7, CSTA, CSTB, CSTF1, CSTF2, CSTF2T, CSTF3, CSTPP1, CT45A1, CT55, CT62,
CTBP1, CTBP1-DT, CTBP2, CTBS, CTC1, CTCF, CTCFL, CTDNEP1, CTDP1, CTDSP1, CTDSP2, CTDSPL, CTDSPL2, CTF1, CTH, CTHRC1, CTIF, CTLA4, CTNNA1, CTNNA2, CTNNA3, CTNNAL1, CTNNB1, CTNNBIP1, CTNNBL1,
CTNND1, CTNS, CTPS1, CTPS2, CTR9, CTRB1, CTRC, CTSA, CTSB, CTSC, CTSD, CTSE, CTSF, CTSH, CTSL, CTSO, CTSS, CTSV, CTSZ, CTTN, CTTNBP2NL, CTU1, CTU2, CTXN1, CTXN3,
CUEDC1, CUEDC2, CUL1, CUL2, CUL3, CUL4A, CUL5, CUL7, CUL9, CUTA, CUTC, CUX1, CWC15, CWC22, CWC25, CWC27, CWF19L1, CWF19L2, CX3CL1, CXADR, CXCL1, CXCL10, CXCL11, CXCL12, CXCL16,
CXCL2, CXCL3, CXCL5, CXCL8, CXCR3, CXCR4, CXCR5, CXorf38, CXorf58, CXorf65, CXXC1, CXXC4, CXXC5, CYB561, CYB561A3, CYB561D1, CYB561D2, CYB5A, CYB5B, CYB5D1, CYB5D2, CYB5R1, CYB5R2, CYB5R3, CYB5R4,
CYB5R5, CYBA, CYBB, CYBC1, CYBRD1, CYC1, CYCS, CYFIP1, CYFIP2, CYLD, CYP11A1, CYP11B1, CYP19A1, CYP1A1, CYP1B1, CYP20A1, CYP21A2, CYP26A1, CYP26B1, CYP27A1, CYP2D6, CYP2R1, CYP2S1, CYP2U1, CYP2W1,
CYP39A1, CYP3A43, CYP3A5, CYP46A1, CYP4F12, CYP4F2, CYP4F22, CYP4F3, CYP4V2, CYP51A1, CYP7B1, CYREN, CYRIA, CYRIB, CYS1, CYSLTR1, CYSRT1, CYSTM1, CYTH1, CYTH2, CYTH3, CYTH4, CYTIP, CYTOR, CZIB,
D2HGDH, DAAM1, DAB2, DAB2IP, DACT1, DACT2, DACT3, DAD1, DAG1, DAGLA, DAGLB, DALRD3, DANCR, DAP, DAP3, DAPK1, DAPK2, DAPK3, DAPP1, DARS1, DARS2, DAXX, DAZAP1, DAZAP2, DBF4,
DBF4B, DBI, DBIL5P, DBN1, DBNDD1, DBNDD2, DBNL, DBP, DBR1, DBT, DCAF10, DCAF11, DCAF12, DCAF13, DCAF15, DCAF16, DCAF17, DCAF4, DCAF4L1, DCAF4L2, DCAF5, DCAF6, DCAF7, DCAF8, DCAKD,
DCBLD1, DCBLD2, DCDC1, DCHS1, DCHS2, DCK, DCLK2, DCLRE1A, DCLRE1B, DCLRE1C, DCP1A, DCP1B, DCP2, DCPH1, DCPS, DCTD, DCTN1, DCTN2, DCTN3, DCTN4, DCTN5, DCTN6, DCTPP1, DCUN1D1, DCUN1D2,
DCUN1D3, DCUN1D4, DCUN1D5, DCXR, DDA1, DDAH1, DDAH2, DDB1, DDB2, DDC, DDHD1, DDHD2, DDI2, DDIAS, DDIT3, DDIT4, DDIT4L, DDN, DDOST, DDR1, DDR2, DDRGK1, DDT, DDTL, DDX1,
DDX10, DDX11, DDX11L1, DDX11L10, DDX11L2, DDX11L9, DDX12P, DDX17, DDX18, DDX19A, DDX19B, DDX20, DDX21, DDX23, DDX24, DDX25, DDX27, DDX28, DDX31, DDX39A, DDX39B, DDX3X, DDX3Y, DDX4, DDX41,
DDX42, DDX46, DDX47, DDX49, DDX5, DDX50, DDX51, DDX52, DDX54, DDX55, DDX56, DDX59, DDX6, DDX60, DDX60L, DEAF1, DECR1, DECR2, DEDD, DEDD2, DEF6, DEFA10P, DEFB1, DEFB119, DEGS1,
DEK, DELE1, DEMA1, DENND10, DENND10P1, DENND11, DENND1A, DENND1B, DENND1C, DENND2A, DENND2C, DENND2D, DENND3, DENND4A, DENND4B, DENND4C, DENND5A, DENND5B, DENND6A, DENND6B, DENR, DEPDC1, DEPDC1B, DEPDC4, DEPDC5,
DEPDC7, DEPP1, DEPTOR, DERA, DERL1, DERL2, DERL3, DES, DESI1, DESI2, DET1, DEUP1, DEXI, DFFA, DFFB, DGAT1, DGAT2, DGAT2L6, DGCR2, DGCR5, DGCR6, DGCR6L, DGCR8, DGKA, DGKD,
DGKE, DGKG, DGKH, DGKI, DGKQ, DGKZ, DGLUCY, DGUOK, DHCR24, DHCR7, DHDDS, DHDH, DHFR, DHFR2, DHODH, DHPS, DHRS1, DHRS11, DHRS12, DHRS13, DHRS2, DHRS3, DHRS4, DHRS4-AS1, DHRS4L1,
DHRS4L2, DHRS7, DHRS7B, DHRS9, DHRSX, DHTKD1, DHX15, DHX16, DHX29, DHX30, DHX32, DHX33, DHX34, DHX35, DHX36, DHX37, DHX38, DHX40, DHX57, DHX58, DHX8, DHX9, DIABLO, DIAPH1, DIAPH2,
DIAPH3, DICER1, DICER1-AS1, DIDO1, DIMT1, DIO1, DIP2A, DIP2B, DIP2C-AS1, DIPK1A, DIPK1B, DIPK2A, DIRAS1, DIRC3, DIS3, DIS3L, DIS3L2, DISC1, DISP1, DISP2, DISP3, DIXDC1, DKC1, DKFZP434A062, DKFZP434J0226,
DKK1, DKK3, DKK4, DKKL1, DLAT, DLD, DLEC1, DLEU1, DLEU2, DLG1, DLG2, DLG4, DLG5, DLGAP1, DLGAP2, DLGAP3, DLGAP5, DLK1, DLK2, DLL1, DLL3, DLL4, DLST, DLX1, DLX2,
DLX3, DLX4, DLX6, DMAC2, DMAC2L, DMAP1, DMBX1, DMC1, DMKN, DMPK, DMRT1, DMRT2, DMRTB1, DMRTC2, DMTF1, DMTN, DMWD, DMXL1, DMXL2, DNA2, DNAAF1, DNAAF11, DNAAF19, DNAAF2, DNAAF3,
DNAAF4-CCPG1, DNAAF5, DNAAF6, DNAAF8, DNAAF9, DNAH1, DNAH10, DNAH14, DNAH2, DNAH3, DNAH7, DNAH8, DNAI1, DNAI2, DNAI7, DNAJA1, DNAJA2, DNAJA3, DNAJB1, DNAJB11, DNAJB12, DNAJB14, DNAJB2, DNAJB3P, DNAJB4,
DNAJB5, DNAJB6, DNAJB9, DNAJC1, DNAJC10, DNAJC11, DNAJC12, DNAJC13, DNAJC14, DNAJC15, DNAJC16, DNAJC17, DNAJC18, DNAJC19, DNAJC2, DNAJC21, DNAJC22, DNAJC24, DNAJC25, DNAJC25-GNG10, DNAJC27, DNAJC27-AS1, DNAJC28, DNAJC3, DNAJC30,
DNAJC4, DNAJC5, DNAJC5B, DNAJC6, DNAJC7, DNAJC8, DNAJC9, DNAJC9-AS1, DNAL1, DNAL4, DNALI1, DNASE1, DNASE1L1, DNASE1L2, DNASE1L3, DNASE2, DND1, DNLZ, DNM1, DNM1L, DNM1P41, DNM1P46, DNM2, DNM3, DNMBP,
DNMT1, DNMT3A, DNMT3B, DNPEP, DNPH1, DNTT, DNTTIP1, DNTTIP2, DOC2B, DOC2GP, DOCK1, DOCK10, DOCK11, DOCK2, DOCK3, DOCK4, DOCK5, DOCK7, DOCK8, DOCK8-AS1, DOCK9, DOHH, DOK1, DOK2, DOK3,
DOK4, DOLK, DOLPP1, DONSON, DOP1A, DOP1B, DORIP1, DOT1L, DPAGT1, DPCD, DPF1, DPF3, DPH1, DPH2, DPH3, DPH5, DPH6, DPH7, DPM1, DPM2, DPM3, DPP3, DPP4, DPP7, DPP8,
DPP9, DPPA3, DPY19L1, DPY19L2, DPY19L2P2, DPY19L2P3, DPY19L3, DPY19L4, DPY30, DPYD, DPYSL2, DPYSL4, DPYSL5, DQX1, DR1, DRAM1, DRAM2, DRAP1, DRAXIN, DRC10, DRC12, DRC3, DRC7, DRC8, DRC9,
DRD1, DRG1, DRG2, DROSHA, DSC2, DSCC1, DSCR4, DSCR8, DSCR9, DSE, DSEL, DSG2, DSN1, DSP, DST, DSTN, DSTYK, DTD1, DTD2, DTL, DTNA, DTNB, DTNBP1, DTWD1, DTWD2,
DTX1, DTX3, DTX3L, DTX4, DTYMK, DUOXA1, DUS1L, DUS2, DUS3L, DUS4L, DUSP1, DUSP10, DUSP11, DUSP12, DUSP13B, DUSP14, DUSP15, DUSP16, DUSP18, DUSP19, DUSP2, DUSP21, DUSP22, DUSP23, DUSP26,
DUSP28, DUSP3, DUSP4, DUSP5, DUSP5P1, DUSP6, DUSP7, DUSP8, DUSP9, DUT, DVL1, DVL2, DVL3, DXO, DYDC1, DYM, DYNC1H1, DYNC1I1, DYNC1I2, DYNC1LI1, DYNC1LI2, DYNC2H1, DYNC2LI1, DYNLL1, DYNLL2,
DYNLRB1, DYNLRB2, DYNLT1, DYNLT3, DYRK1A, DYRK1B, DYRK2, DYRK3, DYSF, DZANK1, DZIP1L, DZIP3, E2F1, E2F2, E2F3, E2F4, E2F5, E2F6, E2F7, E2F8, E4F1, EAF1, EAF2, EAPP, EARS2,
EBAG9, EBF1, EBF3, EBI3, EBNA1BP2, EBP, EBPL, ECD, ECE1, ECE2, ECH1, ECHDC1, ECHDC2, ECHDC3, ECHS1, ECI1, ECI2, ECM1, ECPAS, ECSIT, ECT2, ECT2L, EDA, EDA2R, EDAR,
EDARADD, EDC3, EDC4, EDEM1, EDEM2, EDEM3, EDF1, EDN1, EDN2, EDN3, EDNRA, EDNRB, EDRF1, EEA1, EED, EEF1A1, EEF1A2, EEF1AKMT1, EEF1AKMT2, EEF1AKMT3, EEF1B2, EEF1D, EEF1DP3, EEF1E1, EEF1E1-BLOC1S5,
EEF1G, EEF2, EEF2K, EEF2KMT, EEFSEC, EEIG1, EEIG2, EEPD1, EFCAB10, EFCAB11, EFCAB12, EFCAB13, EFCAB14, EFCAB3, EFCAB6, EFCAB7, EFEMP2, EFHC1, EFHC2, EFHD1, EFHD2, EFL1, EFNA1, EFNA3, EFNA4,
EFNA5, EFNB1, EFNB2, EFR3A, EFR3B, EFTUD2, EGFEM1P, EGFL7, EGLN1, EGLN2, EGLN3, EGOT, EGR1, EGR2, EGR3, EGR4, EHBP1L1, EHD1, EHD2, EHD3, EHD4, EHF, EHHADH, EHMT1, EHMT2,
EI24, EID1, EID2, EID2B, EID3, EIF1, EIF1AD, EIF1AX, EIF1B, EIF2A, EIF2AK1, EIF2AK2, EIF2AK3, EIF2AK4, EIF2B1, EIF2B2, EIF2B3, EIF2B4, EIF2B5, EIF2D, EIF2S1, EIF2S2, EIF2S3, EIF3A, EIF3B,
EIF3C, EIF3D, EIF3E, EIF3F, EIF3G, EIF3H, EIF3I, EIF3J, EIF3K, EIF3L, EIF3M, EIF4A1, EIF4A2, EIF4A3, EIF4B, EIF4E, EIF4E1B, EIF4E2, EIF4E3, EIF4EBP1, EIF4EBP2, EIF4EBP3, EIF4ENIF1, EIF4G1, EIF4G2,
EIF4G3, EIF4H, EIF5, EIF5A, EIF5A2, EIF5B, EIF6, ELAC1, ELAC2, ELANE, ELAPOR1, ELAPOR2, ELAVL1, ELAVL2, ELAVL3, ELF1, ELF3, ELF4, ELF5, ELFN1, ELK1, ELK3, ELK4, ELL, ELL2,
ELL3, ELMO1, ELMO2, ELMOD1, ELMOD2, ELMOD3, ELN, ELOF1, ELOVL1, ELOVL2, ELOVL3, ELOVL4, ELOVL5, ELOVL6, ELOVL7, ELP1, ELP2, ELP3, ELP4, ELP5, ELP6, EMB, EMC1, EMC10, EMC2,
EMC3, EMC4, EMC6, EMC7, EMC8, EMC9, EMD, EME1, EME2, EMG1, EMID1, EMILIN2, EML1, EML2, EML3, EML4, EML5, EML6, EMP1, EMP2, EMP3, EMSY, EMX1, EN1, EN2,
ENAH, ENC1, ENDOD1, ENDOG, ENDOV, ENGASE, ENHO, ENKD1, ENKUR, ENO1, ENO1-AS1, ENO2, ENO3, ENO4, ENOPH1, ENOSF1, ENOX2, ENPP1, ENPP2, ENPP3, ENPP5, ENPP7, ENSA, ENTHD1, ENTPD1,
ENTPD2, ENTPD3, ENTPD3-AS1, ENTPD4, ENTPD5, ENTPD6, ENTPD7, ENTPD8, ENTREP1, ENTREP3, ENY2, EOGT, EOLA1, EOLA2, EOMES, EP300, EP400, EP400P1, EPAS1, EPB41, EPB41L1, EPB41L2, EPB41L4A, EPB41L4A-AS1, EPB41L4B,
EPB41L5, EPB42, EPC1, EPC2, EPCAM, EPCIP-AS1, EPDR1, EPG5, EPGN, EPHA1, EPHA10, EPHA2, EPHA4, EPHA6, EPHB1, EPHB2, EPHB3, EPHB4, EPHB6, EPHX1, EPHX2, EPHX3, EPM2A, EPM2AIP1, EPN1,
EPN2, EPO, EPOP, EPOR, EPPK1, EPRS1, EPS15, EPS15L1, EPS8, EPS8L2, EPS8L3, EPSTI1, ERAL1, ERAP1, ERAP2, ERBB2, ERBB3, ERBIN, ERC1, ERCC1, ERCC2, ERCC3, ERCC4, ERCC5, ERCC6,
ERCC6L, ERCC6L2, ERCC6L2-AS1, ERCC8, EREG, ERF, ERG28, ERGIC1, ERGIC2, ERGIC3, ERH, ERI1, ERI2, ERI3, ERICH1, ERICH4, ERICH6, ERLEC1, ERLIN1, ERLIN2, ERMAP, ERMARD, ERMN, ERMP1, ERN1,
ERO1A, ERO1B, ERP29, ERP44, ERRFI1, ERV3-1, ERVFRD-1, ERVK13-1, ESAM, ESCO1, ESCO2, ESD, ESF1, ESM1, ESPL1, ESPN, ESPNL, ESPNP, ESR1, ESR2, ESRP1, ESRP2, ESRRA, ESS2, ESYT1,
ESYT2, ESYT3, ETAA1, ETF1, ETFA, ETFB, ETFBKMT, ETFDH, ETFRF1, ETHE1, ETNK1, ETNK2, ETNPPL, ETS1, ETS2, ETV1, ETV2, ETV3, ETV4, ETV5, ETV6, ETV7, EVA1A, EVA1B, EVA1C,
EVC, EVC2, EVI2A, EVI2B, EVI5, EVI5L, EVL, EVPLL, EWSR1, EXD1, EXD2, EXD3, EXO1, EXO5, EXOC1, EXOC2, EXOC3, EXOC3-AS1, EXOC3L1, EXOC3L4, EXOC4, EXOC5, EXOC6, EXOC6B, EXOC7,
EXOC8, EXOG, EXOSC1, EXOSC10, EXOSC2, EXOSC3, EXOSC4, EXOSC5, EXOSC6, EXOSC7, EXOSC8, EXOSC9, EXPH5, EXT1, EXT2, EXTL2, EXTL3, EYA3, EZH1, EZH2, EZR, F10, F11R, F2, F2R,
F2RL2, F2RL3, F3, F5, F7, F8A1, F9, FA2H, FAAH, FAAH2, FAAP100, FAAP20, FAAP24, FABP1, FABP3, FABP5, FABP5P3, FABP6, FADD, FADS1, FADS2, FADS3, FADS6, FAF1, FAF2,
FAH, FAHD1, FAHD2A, FAIM, FAM110A, FAM111A, FAM111B, FAM114A2, FAM117A, FAM117B, FAM120A, FAM120AOS, FAM120B, FAM120C, FAM124A, FAM124B, FAM131A, FAM131B, FAM131C, FAM133B, FAM135A, FAM138D, FAM13A, FAM13B, FAM13C,
FAM149B1, FAM151A, FAM151B, FAM156A, FAM161A, FAM161B, FAM162A, FAM162B, FAM167A, FAM167B, FAM168A, FAM168B, FAM169A, FAM171A1, FAM171A2, FAM171B, FAM174A, FAM174B, FAM174C, FAM177A1, FAM177B, FAM178B, FAM184A, FAM184B, FAM185A,
FAM186A, FAM193A, FAM193B, FAM194C, FAM199X, FAM201A, FAM204A, FAM209A, FAM20A, FAM20B, FAM20C, FAM215A, FAM216A, FAM217B, FAM218A, FAM219A, FAM219B, FAM220A, FAM221A, FAM221B, FAM222A, FAM222B, FAM227B, FAM228B, FAM229B,
FAM234A, FAM234B, FAM241A, FAM241B, FAM24A, FAM24B, FAM24B-CUZD1, FAM27B, FAM27C, FAM32A, FAM3A, FAM3C, FAM3D, FAM43A, FAM43B, FAM47E, FAM47E-STBD1, FAM50A, FAM50B, FAM53A, FAM53B, FAM53C, FAM66B, FAM76A, FAM76B,
FAM78A, FAM78B, FAM81A, FAM86B1, FAM86B2, FAM86C1P, FAM86C2P, FAM86DP, FAM86EP, FAM86FP, FAM86HP, FAM89A, FAM89B, FAM8A1, FAM90A1, FAM91A1, FAM9B, FAN1, FANCA, FANCB, FANCC, FANCD2, FANCE, FANCF, FANCG,
FANCI, FANCL, FANCM, FANK1, FAR1, FARP1, FARP2, FARS2, FARSA, FARSB, FAS, FAS-AS1, FASN, FASTK, FASTKD1, FASTKD2, FASTKD3, FASTKD5, FAT1, FAT2, FAU, FAXDC2, FBF1, FBH1, FBL,
FBLIM1, FBLN1, FBLN2, FBLN5, FBRSL1, FBXL12, FBXL13, FBXL14, FBXL15, FBXL17, FBXL18, FBXL19, FBXL19-AS1, FBXL2, FBXL20, FBXL21P, FBXL22, FBXL3, FBXL4, FBXL5, FBXL6, FBXL8, FBXL9P, FBXO10, FBXO11,
FBXO15, FBXO16, FBXO17, FBXO2, FBXO21, FBXO22, FBXO24, FBXO25, FBXO27, FBXO28, FBXO3, FBXO30, FBXO31, FBXO32, FBXO33, FBXO34, FBXO36, FBXO38, FBXO4, FBXO41, FBXO42, FBXO43, FBXO44, FBXO45, FBXO46,
FBXO47, FBXO48, FBXO5, FBXO6, FBXO7, FBXO8, FBXO9, FBXW11, FBXW2, FBXW4, FBXW5, FBXW7, FBXW8, FBXW9, FCAMR, FCER2, FCF1, FCGR2A, FCGRT, FCHO1, FCHO2, FCHSD2, FCMR, FCRL1, FCRL2,
FCRL4, FCRL5, FCRL6, FCRLA, FCRLB, FCSK, FDFT1, FDPS, FDX1, FDX2, FDXACB1, FDXR, FECH, FEM1A, FEM1B, FEM1C, FEN1, FER, FER1L6-AS1, FERMT1, FERMT2, FERMT3, FERRY3, FES, FETUB,
FEZ1, FEZ2, FFAR1, FGD2, FGD3, FGD6, FGF1, FGF11, FGF13, FGF14-IT1, FGF18, FGF19, FGF2, FGF21, FGF22, FGF5, FGF6, FGF7, FGF8, FGF9, FGFBP2, FGFBP3, FGFR1, FGFR1OP2, FGFR3,
FGFR4, FGFRL1, FGGY, FGL1, FGL2, FGR, FH, FHIP1A, FHIP1B, FHIP2A, FHIP2B, FHIT, FHL2, FHL3, FHOD1, FHOD3, FIBCD1, FIBP, FICD, FIG4, FIGLA, FIGN, FIGNL1, FIMP1, FIP1L1,
FIRRM, FIS1, FITM2, FIZ1, FJX1, FKBP10, FKBP11, FKBP14, FKBP15, FKBP1A, FKBP1A-SDCBP2, FKBP1B, FKBP2, FKBP3, FKBP4, FKBP5, FKBP7, FKBP8, FKBP9, FKBPL, FKRP, FKSG29, FKTN, FLAD1, FLCN,
FLI1, FLII, FLJ13224, FLJ21408, FLJ25758, FLJ30679, FLJ33534, FLJ36000, FLJ36777, FLJ37035, FLJ42351, FLJ42393, FLJ42627, FLJ44511, FLJ45513, FLNA, FLNB, FLNC, FLOT1, FLOT2, FLT1, FLT3, FLT3LG, FLT4, FLVCR1,
FLVCR1-DT, FLVCR2, FLYWCH1, FLYWCH2, FMC1, FMN2, FMNL1, FMNL2, FMNL3, FMO4, FMO5, FMR1, FN1, FN3K, FN3KRP, FNBP1, FNBP1L, FNBP4, FNDC1, FNDC11, FNDC3A, FNDC3B, FNDC4, FNDC5, FNDC7,
FNDC8, FNDC9, FNIP1, FNIP2, FNTA, FNTB, FOCAD, FOLR3, FOS, FOSB, FOSL1, FOSL2, FOXA1, FOXA2, FOXA3, FOXD1, FOXD2, FOXD3, FOXF1, FOXG1, FOXH1, FOXJ1, FOXJ2, FOXJ3, FOXK1,
FOXK2, FOXL2, FOXL2NB, FOXM1, FOXN2, FOXN4, FOXO1, FOXO3, FOXO4, FOXP1, FOXP2, FOXP4, FOXQ1, FOXRED1, FOXRED2, FOXS1, FPGS, FPGT, FPGT-TNNI3K, FPR3, FRA10AC1, FRAS1, FRAT1, FRAT2, FRG1,
FRG1BP, FRK, FRMD5, FRMD6, FRMD6-AS1, FRMD8, FRMPD1, FRRS1, FRRS1L, FRS2, FRS3, FRY, FRYL, FSAF1, FSBP, FSCN1, FSCN2, FSD1, FSD1L, FSD2, FSIP1, FSIP2, FST, FSTL3, FSTL4,
FTCD, FTCDNL1, FTH1, FTHL17, FTL, FTO, FTSJ1, FTSJ3, FTX, FUBP1, FUBP3, FUCA1, FUCA2, FUNDC1, FUNDC2, FUNDC2P2, FURIN, FUS, FUT1, FUT4, FUT5, FUT7, FUT8, FUZ, FXN,
FXR1, FXR2, FXYD1, FXYD2, FXYD3, FXYD4, FXYD5, FXYD6, FXYD6-FXYD2, FXYD7, FYB1, FYB2, FYCO1, FYN, FYTTD1, FZD1, FZD2, FZD3, FZD4, FZD5, FZD6, FZD7, FZD8, FZD9, FZR1,
G0S2, G2E3, G3BP1, G3BP2, G6PC1, G6PC3, G6PD, GAA, GAB1, GAB2, GAB3, GABARAP, GABARAPL1, GABARAPL2, GABBR1, GABBR2, GABPA, GABPB1, GABPB1-IT1, GABPB2, GABRA4, GABRA5, GABRB1, GABRB2, GABRB3,
GABRE, GABRQ, GAD1, GADD45A, GADD45B, GADD45G, GADD45GIP1, GAK, GAL, GAL3ST1, GAL3ST2, GAL3ST4, GALC, GALE, GALK1, GALK2, GALM, GALNS, GALNT1, GALNT10, GALNT11, GALNT12, GALNT14, GALNT18, GALNT2,
GALNT3, GALNT4, GALNT5, GALNT6, GALNT7, GALP, GALR2, GALR3, GALT, GAMT, GAN, GANAB, GANC, GAPDH, GAPVD1, GAR1, GAREM1, GAREM2, GARIN1A, GARIN2, GARIN3, GARIN4, GARIN5A, GARRE1, GARS1,
GART, GAS2, GAS2L1, GAS2L3, GAS5, GAS6, GAS7, GASK1B, GATA1, GATA2, GATA3, GATA4, GATA5, GATA6, GATAD1, GATAD2A, GATAD2B, GATB, GATC, GATD1, GATD3, GATM, GBA1, GBA1LP, GBA2,
GBE1, GBF1, GBGT1, GBP1, GBP2, GBP3, GBP4, GBP5, GBP6, GBP7, GBX1, GBX2, GCA, GCAT, GCC1, GCC2, GCDH, GCFC2, GCH1, GCHFR, GCKR, GCLC, GCLM, GCN1, GCNT1,
GCNT2, GCNT3, GCNT7, GCSAM, GCSAML, GCSH, GDA, GDAP1, GDAP1L1, GDAP2, GDE1, GDF1, GDF11, GDF15, GDF2, GDF3, GDF5, GDF6, GDF9, GDI1, GDI2, GDNF, GDPD1, GDPD3, GDPD4,
GDPD5, GDPGP1, GEM, GEMIN2, GEMIN4, GEMIN5, GEMIN6, GEMIN7, GEMIN8, GEMIN8P4, GEN1, GET3, GET4, GFER, GFI1, GFI1B, GFM1, GFM2, GFOD1, GFOD2, GFPT1, GFRA1, GFRAL, GGA1, GGA2,
GGA3, GGACT, GGCT, GGCX, GGH, GGN, GGNBP1, GGNBP2, GGPS1, GGT5, GGT6, GGT7, GGTA1P, GH1, GH2, GHDC, GHITM, GHRL, GHSR, GID4, GID8, GIGYF1, GIGYF2, GIMAP1, GIMAP2,
GIMAP3P, GIMAP4, GIMAP5, GIMAP6, GIMAP7, GIMAP8, GIN1, GINM1, GINS1, GINS2, GINS3, GINS4, GIPC1, GIPC2, GIPC3, GIPR, GIT1, GIT2, GJA1, GJA10, GJA3, GJB4, GJC1, GJC3, GJD3,
GK, GK5, GKAP1, GLA, GLB1, GLB1L, GLB1L2, GLB1L3, GLCCI1, GLCE, GLDC, GLE1, GLG1, GLI1, GLI3, GLI4, GLIPR1, GLIPR1L1, GLIPR1L2, GLIPR2, GLIS2, GLMN, GLMP, GLO1, GLOD4,
GLOD5, GLP1R, GLRA1, GLRX, GLRX2, GLRX3, GLRX5, GLS, GLS2, GLT1D1, GLT6D1, GLT8D1, GLTP, GLTPD2, GLUD1, GLUD2, GLUL, GLYATL1, GLYCTK, GLYR1, GM2A, GMCL1, GMDS, GMEB1, GMEB2,
GMFB, GMFG, GMIP, GMNN, GMPPA, GMPPB, GMPR, GMPR2, GMPS, GNA11, GNA12, GNA13, GNA15, GNAI1, GNAI2, GNAI3, GNAL, GNAO1, GNAO1-AS1, GNAQ, GNAS, GNAS-AS1, GNAT1, GNAZ, GNB1,
GNB1L, GNB2, GNB4, GNB5, GNE, GNG10, GNG12, GNG2, GNG3, GNG4, GNG5, GNG8, GNGT2, GNL1, GNL2, GNL3, GNL3L, GNMT, GNPAT, GNPDA1, GNPDA2, GNPNAT1, GNPTAB, GNPTG, GNRH2,
GNRHR2, GNS, GOLGA1, GOLGA2, GOLGA3, GOLGA4, GOLGA5, GOLGA7, GOLGA8A, GOLGA8B, GOLGB1, GOLIM4, GOLM1, GOLM2, GOLPH3, GOLPH3L, GOLT1A, GOLT1B, GON4L, GON7, GOPC, GORAB, GORASP1, GORASP2, GOSR1,
GOSR2, GOT1, GOT1L1, GOT2, GP1BA, GP1BB, GP6, GPAA1, GPALPP1, GPAM, GPANK1, GPAT3, GPAT4, GPATCH1, GPATCH11, GPATCH2, GPATCH2L, GPATCH3, GPATCH4, GPATCH8, GPBAR1, GPBP1, GPBP1L1, GPC1, GPC2,
GPC5, GPC6, GPCPD1, GPD1, GPD1L, GPD2, GPER1, GPHN, GPHRB, GPI, GPKOW, GPM6A, GPM6B, GPN1, GPN2, GPN3, GPNMB, GPR101, GPR107, GPR108, GPR132, GPR135, GPR137, GPR137B, GPR137C,
GPR142, GPR146, GPR148, GPR15, GPR150, GPR153, GPR155, GPR156, GPR157, GPR158, GPR15LG, GPR160, GPR161, GPR162, GPR171, GPR174, GPR176, GPR18, GPR180, GPR183, GPR19, GPR20, GPR3, GPR32, GPR34,
GPR35, GPR37, GPR37L1, GPR39, GPR55, GPR6, GPR63, GPR65, GPR68, GPR78, GPR82, GPR85, GPR88, GPRASP1, GPRASP2, GPRASP3, GPRC5A, GPRC5B, GPRC5C, GPRIN1, GPS1, GPS2, GPSM1, GPSM2, GPSM3,
GPT, GPT2, GPX1, GPX2, GPX4, GPX5, GPX6, GRAMD1A, GRAMD1B, GRAMD1C, GRAMD2B, GRAP, GRB10, GRB14, GRB2, GRB7, GREB1L, GREM2, GRHL1, GRHL3, GRHPR, GRIFIN, GRIK3, GRIK4, GRIK5,
GRIN1, GRIN2A, GRIN2B, GRIN2D, GRIN3B, GRINA, GRIPAP1, GRK2, GRK3, GRK4, GRK5, GRK6, GRM1, GRM4, GRM6, GRM8, GRN, GRP, GRPEL1, GRPEL2, GRPR, GRSF1, GRTP1, GRWD1, GRXCR1,
GSAP, GSC, GSDMD, GSDME, GSE1, GSG1, GSK3A, GSK3B, GSKIP, GSN, GSPT1, GSR, GSS, GSTA4, GSTCD, GSTK1, GSTM1, GSTM2, GSTM4, GSTO1, GSTO2, GSTP1, GSTT1, GSTT2, GSTZ1,
GSX1, GSX2, GTF2A1, GTF2A2, GTF2B, GTF2E1, GTF2E2, GTF2F1, GTF2F2, GTF2H1, GTF2H2, GTF2H2B, GTF2H2C, GTF2H2C_2, GTF2H3, GTF2H5, GTF2I, GTF2IP1, GTF2IRD1, GTF2IRD2, GTF2IRD2B, GTF3A, GTF3C1, GTF3C2, GTF3C3,
GTF3C4, GTF3C5, GTF3C6, GTPBP1, GTPBP10, GTPBP2, GTPBP3, GTPBP4, GTPBP6, GTPBP8, GTSE1, GTSE1-DT, GTSF1, GTSF1L, GUCD1, GUCY1A1, GUCY1B1, GUCY2C, GUCY2EP, GUCY2GP, GUF1, GUK1, GULOP, GULP1, GUSB,
GUSBP1, GUSBP11, GUSBP2, GUSBP3, GUSBP5, GXYLT1, GYG1, GYG2, GYPA, GYPB, GYPC, GYPE, GYS1, GZF1, GZMA, GZMM, H1-0, H1-10, H1-10-AS1, H1-2, H1-3, H1-4, H1-5, H1-8, H1-9P,
H19, H2AC1, H2AC11, H2AC12, H2AC13, H2AC14, H2AC15, H2AC16, H2AC17, H2AC18, H2AC19, H2AC20, H2AC21, H2AC25, H2AC4, H2AC6, H2AC7, H2AC8, H2AJ, H2AX, H2AZ1, H2AZ2, H2BC1, H2BC10, H2BC11,
H2BC12, H2BC13, H2BC14, H2BC15, H2BC17, H2BC18, H2BC20P, H2BC21, H2BC26, H2BC4, H2BC5, H2BC6, H2BC7, H2BC8, H2BC9, H3-3A, H3-3B, H3-4, H3C1, H3C10, H3C11, H3C12, H3C13, H3C14, H3C15,
H3C2, H3C4, H3C6, H3C7, H3C8, H3P6, H4C1, H4C11, H4C12, H4C13, H4C14, H4C15, H4C16, H4C2, H4C3, H4C4, H4C5, H4C6, H4C8, H4C9, H6PD, HAAO, HABP2, HABP4, HACD1,
HACD2, HACD3, HACD4, HACE1, HACL1, HACL2, HADH, HADHA, HADHB, HAGH, HAGHL, HAL, HAMP, HAP1, HAPLN1, HAPLN3, HAPLN4, HAPSTR1, HAR1A, HAR1B, HARBI1, HARS1, HARS2, HAS1, HAS2,
HAS2-AS1, HAS3, HASPIN, HAT1, HAUS1, HAUS2, HAUS3, HAUS4, HAUS5, HAUS6, HAUS7, HAUS8, HAVCR2, HAX1, HBA1, HBB, HBBP1, HBD, HBE1, HBEGF, HBG2, HBP1, HBQ1, HBS1L, HCCS,
HCFC1, HCFC1R1, HCFC2, HCG11, HCG18, HCG25, HCK, HCLS1, HCN2, HCN3, HCRT, HCST, HDAC1, HDAC10, HDAC11, HDAC2, HDAC3, HDAC4, HDAC5, HDAC6, HDAC7, HDAC8, HDDC2, HDDC3, HDGF,
HDGFL2, HDGFL3, HDHD2, HDHD3, HDHD5, HDHD5-AS1, HDIP1, HDLBP, HEATR1, HEATR3, HEATR5A, HEATR5B, HEATR6, HEBP1, HEBP2, HECA, HECTD1, HECTD2, HECTD3, HECTD4, HEG1, HELB, HELLS, HELQ, HELT,
HELZ, HELZ2, HEMGN, HEMK1, HEMK2, HENMT1, HEPH, HERC1, HERC2, HERC2P2, HERC2P3, HERC3, HERC4, HERC5, HERC6, HERPUD1, HERPUD2, HES1, HES2, HES3, HES4, HES5, HES6, HES7, HEXA,
HEXA-AS1, HEXB, HEXD, HEXIM1, HEXIM2, HEY1, HEY2, HEYL, HFE, HFM1, HGF, HGFAC, HGH1, HGS, HGSNAT, HHAT, HHATL, HHEX, HHIP, HHIPL1, HIBADH, HIBCH, HIC1, HIC2, HID1,
HIF1A, HIF1AN, HIGD1A, HIGD2A, HIGD2B, HIKESHI, HILPDA, HINFP, HINT1, HINT2, HINT3, HIP1, HIP1R, HIPK1, HIPK2, HIPK3, HIRA, HIRIP3, HIVEP1, HIVEP2, HIVEP3, HJURP, HJV, HK2, HKDC1,
HLA-A, HLA-DMA, HLA-DMB, HLA-DPB2, HLA-DQA1, HLA-DQB1, HLA-DRA, HLA-DRB5, HLA-E, HLA-G, HLA-H, HLA-L, HLCS, HLF, HLTF, HLX, HM13, HMBOX1, HMBS, HMCES, HMCN1, HMG20A, HMG20B, HMGA1, HMGA2,
HMGB1, HMGB2, HMGB3, HMGCL, HMGCR, HMGCS1, HMGN1, HMGN2, HMGN3, HMGN4, HMGN5, HMGXB3, HMGXB4, HMMR, HMOX1, HMOX2, HMSD, HMX2, HMX3, HNF1A, HNF1A-AS1, HNF1B, HNMT, HNRNPA0, HNRNPA1,
HNRNPA1L2, HNRNPA1P10, HNRNPA2B1, HNRNPA3, HNRNPAB, HNRNPC, HNRNPD, HNRNPDL, HNRNPF, HNRNPH1, HNRNPH2, HNRNPH3, HNRNPK, HNRNPL, HNRNPLL, HNRNPM, HNRNPR, HNRNPU, HNRNPUL1, HNRNPUL2, HNRNPUL2-BSCL2, HOGA1, HOMER1, HOMER2, HOMER3,
HOMEZ, HOOK1, HOOK2, HOOK3, HOPX, HOTAIRM1, HOXA1, HOXA10, HOXA10-HOXA9, HOXA3, HOXA4, HOXA5, HOXA7, HOXB2, HOXB4, HOXB5, HOXB6, HOXB7, HOXB9, HOXC10, HOXC11, HOXC13, HOXC4, HOXC5, HOXC6,
HOXC9, HOXD1, HOXD10, HOXD12, HOXD4, HOXD8, HOXD9, HP1BP3, HPCA, HPCAL1, HPD, HPDL, HPF1, HPGD, HPGDS, HPN, HPR, HPRT1, HPS1, HPS3, HPS4, HPS5, HPS6, HPSE, HPSE2,
HRAS, HRC, HRH1, HRH2, HRH3, HRH4, HROB, HS1BP3, HS2ST1, HS3ST1, HS3ST3A1, HS3ST3B1, HS6ST1, HSBP1, HSBP1L1, HSCB, HSD11B1, HSD11B1L, HSD11B2, HSD17B1, HSD17B10, HSD17B11, HSD17B12, HSD17B14, HSD17B2,
HSD17B4, HSD17B7, HSD17B7P2, HSD17B8, HSD3B7, HSD52, HSDL1, HSDL2, HSF1, HSF2, HSF2BP, HSF4, HSFY1P1, HSH2D, HSP90AA1, HSP90AB1, HSP90B1, HSPA12A, HSPA12B, HSPA13, HSPA14, HSPA1B, HSPA1L, HSPA2, HSPA4

Gene set: BHLHE40
basic helix-loop-helix family, member e40. This gene encodes a basic helix-loop-helix protein expressed in various tissues. The encoded protein can interact with ARNTL or compete for E-box binding sites in the promoter of PER1 and repress CLOCK/ARNTL's transactivation of PER1. This gene is believed to be involved in the control of circadian rhythm and cell differentiation. [provided by RefSeq, Feb 2014] (NCBI Entrez Gene Database, 8553)
Link: http://www.ncbi.nlm.nih.gov/gene/8553
